# LARP1

Organism: Homo sapiens
Source: miEAA, NPInter mature

microRNAs (124):
- hsa-miR-101-3p
- hsa-miR-10b-3p
- hsa-miR-1224-3p
- hsa-miR-124-3p
- hsa-miR-1252-5p
- hsa-miR-125a-3p
- hsa-miR-125b-1-3p
- hsa-miR-1264
- hsa-miR-1276
- hsa-miR-1286
- hsa-miR-1287-5p
- hsa-miR-129-2-3p
- hsa-miR-129-5p
- hsa-miR-1297
- hsa-miR-136-3p
- hsa-miR-141-3p
- hsa-miR-143-3p
- hsa-miR-144-3p
- hsa-miR-145-3p
- hsa-miR-1470
- hsa-miR-148a-3p
- hsa-miR-149-3p
- hsa-miR-155-3p
- hsa-miR-182-3p
- hsa-miR-183-3p
- hsa-miR-187-3p
- hsa-miR-1910-5p
- hsa-miR-1915-3p
- hsa-miR-193b-3p
- hsa-miR-1972
- hsa-miR-205-3p
- hsa-miR-2116-3p
- hsa-miR-214-3p
- hsa-miR-24-2-5p
- hsa-miR-26a-2-3p
- hsa-miR-26b-3p
- hsa-miR-29a-3p
- hsa-miR-300
- hsa-miR-3065-3p
- hsa-miR-30a-3p
- hsa-miR-30b-3p
- hsa-miR-30c-1-3p
- hsa-miR-30d-3p
- hsa-miR-30e-3p
- hsa-miR-3116
- hsa-miR-3123
- hsa-miR-3127-5p
- hsa-miR-3144-3p
- hsa-miR-3151-5p
- hsa-miR-3153
- hsa-miR-3157-5p
- hsa-miR-3162-5p
- hsa-miR-3163
- hsa-miR-3170
- hsa-miR-3185
- hsa-miR-3202
- hsa-miR-323a-3p
- hsa-miR-326
- hsa-miR-330-3p
- hsa-miR-33a-3p
- hsa-miR-34b-3p
- hsa-miR-367-3p
- hsa-miR-369-3p
- hsa-miR-373-3p
- hsa-miR-374a-3p
- hsa-miR-374b-3p
- hsa-miR-374c-5p
- hsa-miR-377-3p
- hsa-miR-381-3p
- hsa-miR-382-3p
- hsa-miR-409-3p
- hsa-miR-4282
- hsa-miR-4311
- hsa-miR-4319
- hsa-miR-4458
- hsa-miR-4465
- hsa-miR-4500
- hsa-miR-450b-3p
- hsa-miR-4770
- hsa-miR-500a-3p
- hsa-miR-501-3p
- hsa-miR-503-3p
- hsa-miR-503-5p
- hsa-miR-511-5p
- hsa-miR-512-3p
- hsa-miR-514a-3p
- hsa-miR-514b-3p
- hsa-miR-520a-3p
- hsa-miR-520d-3p
- hsa-miR-524-3p
- hsa-miR-525-3p
- hsa-miR-548l
- hsa-miR-548u
- hsa-miR-548x-3p
- hsa-miR-569
- hsa-miR-595
- hsa-miR-604
- hsa-miR-606
- hsa-miR-6088
- hsa-miR-609
- hsa-miR-611
- hsa-miR-615-3p
- hsa-miR-616-3p
- hsa-miR-629-3p
- hsa-miR-635
- hsa-miR-641
- hsa-miR-655-3p
- hsa-miR-656-3p
- hsa-miR-7-1-3p
- hsa-miR-7-2-3p
- hsa-miR-744-3p
- hsa-miR-759
- hsa-miR-761
- hsa-miR-762
- hsa-miR-873-5p
- hsa-miR-875-3p
- hsa-miR-877-3p
- hsa-miR-891b
- hsa-miR-92a-1-5p
- hsa-miR-92a-2-5p
- hsa-miR-92b-3p
- hsa-miR-941
- hsa-miR-99a-3p
- hsa-miR-99b-3p
